RFX5 GM12878 HG19
Homo sapiens, ChEA3, ENCODE ChIP-seq library

Content: genes bound by the factor in one ENCODE ChIP-seq experiment

Putative targets (1849):
AAGAB, AARS1, AARSD1, AASDH, AASDHPPT, AASS, AATF, ABCA17P, ABCB6, ABCD3, ABHD10, ABHD4, ABHD8, ABI1, ABT1, ACAA1, ACAD10, ACAD9, ACADSB, ACAT1, ACBD3, ACBD7, ACER2, ACKR3, ACLY,
ACO1, ACP6, ACSL3, ACTR3B, ACTR8, ACYP1, ADAT1, ADHFE1, ADPRS, ADRB2, AEN, AFG2B, AFMID, AGBL3, AGGF1, AGPAT1, AGPAT4, AHI1, AHI1-DT, AK9, AKAP3, AKAP9, AKIP1, AKIRIN1, ALAS1,
ALCAM, ALDH1B1, ALDH3A2, ALDH4A1, ALDOA, ALG11, ALG13, ALG5, ALG8, ALKBH2, ALKBH4, ALMS1, AMACR, ANAPC10, ANAPC2, ANGEL1, ANK2, ANKRD44, ANKRD46, ANKRD9, ANKZF1, ANP32A, ANXA4, AP1G1, AP4B1,
AP4E1, API5, APOBEC3C, APPBP2, AQR, ARF3, ARFGAP1, ARFIP1, ARFIP2, ARG2, ARHGAP25, ARHGDIB, ARHGEF2, ARID5A, ARL2, ARL2-SNX15, ARL4D, ARL8B, ARMC7, ARMC8, ARMCX6, ARNT, ASAH2B, ASL, ASNSD1,
ATG10, ATG13, ATG16L1, ATG2B, ATG4B, ATG5, ATG7, ATL2, ATP1A1, ATP5F1C, ATP5IF1, ATP5MC3, ATP5MF, ATP5MF-PTCD1, ATP5PD, ATP6V0A1, ATP6V1C1, ATP6V1D, ATP6V1H, ATRN, AUH, AVL9, AZIN1, B3GAT3, B4GALT7,
BAK1, BAP1, BBS1, BBS5, BBS7, BBX, BCAS4, BCLAF1, BECN1, BFAR, BIN3, BIRC6, BIVM, BLOC1S5, BLOC1S5-TXNDC5, BLOC1S6, BLTP3B, BLZF1, BMS1P4, BOLA3, BORCS5, BRAT1, BRCA1, BRF2, BRIP1,
BRIX1, BRMS1, BSCL2, BST2, BTBD3, BTD, BTN2A1, BTN3A1, BTN3A2, BTN3A3, BUB1B, BUB3, BUD13, BYSL, BZW1, C1GALT1C1, C1RL, C2CD5, CAB39L, CAGE1, CALB2, CALHM1, CAMK2D, CAMK4, CAMTA2,
CAPNS1, CAPSL, CASP2, CASTOR1, CBR1, CBR4, CBX1, CCAR2, CCDC117, CCDC121, CCDC137, CCDC159, CCDC191, CCDC25, CCDC28A, CCDC47, CCDC57, CCDC66, CCDC88A, CCDC9, CCL22, CCNB1, CCNB1IP1, CCNH, CCNJ,
CCP110, CCT2, CCT4, CCT6A, CD1E, CD244, CD27, CD2BP2, CD300A, CD300LB, CD46, CD55, CD68, CD79A, CD80, CDADC1, CDC26, CDC27, CDC37L1, CDC42, CDC42SE1, CDC50A, CDC5L, CDC7, CDC73,
CDK11A, CDK11B, CDK12, CDK2, CDK4, CDK5RAP1, CDK7, CDKAL1, CDKL2, CDNF, CDS2, CEBPG, CELF1, CENPC, CENPF, CEP20, CEP290, CEP295, CEP43, CEP83, CEP85, CETN3, CFAP36, CFAP43, CFAP57,
CFL1, CGB1, CGB2, CGGBP1, CHCHD1, CHD1L, CHD2, CHD6, CHD9, CHMP1A, CHORDC1, CHUK, CHURC1, CHURC1-FNTB, CIB1, CIB2, CIMAP1C, CIRBP, CITED4, CLCN3, CLEC16A, CLEC17A, CLNS1A, CLTB, CMTM3,
CNBP, CNIH4, CNOT7, CNPY4, CNR1, CNST, CNTROB, COA4, COG6, COG8, COL6A4P1, COPB1, COPS3, COPS7A, COPS7B, COPS9, COPZ1, COQ10B, COQ3, COQ8B, COX10, COX16, COX5B, COX6B1, CPD,
CPEB3, CPT2, CR1L, CRBN, CREB1, CREB3, CRK, CRLF3, CSKMT, CSNK1G3, CSNK2A1, CSPP1, CSRNP1, CTDSP2, CTNNB1, CTNNBL1, CUEDC2, CUL4A, CUTA, CUTC, CWC15, CXCR5, CYB561A3, CYB561D1, CYB5D2,
CYB5R4, CYTH2, CYTH4, DBI, DCAF12, DCAF16, DCAF17, DCDC1, DCP1A, DCP2, DCTN5, DCTN6, DDA1, DDOST, DDX19A, DDX24, DDX39B, DECR1, DENND1C, DEPDC1B, DFFB, DGAT1, DGAT2, DGKH, DGUOK,
DHDDS, DHODH, DHRS7B, DHX15, DHX36, DHX38, DIAPH3, DICER1-AS1, DISP1, DKC1, DLD, DLGAP5, DMAP1, DMRT2, DNAH6, DNAI3, DNAI4, DNAJA1, DNAJC1, DNAJC10, DNAJC11, DNAJC17, DNAJC18, DNAJC19, DNAJC2,
DNAJC24, DNAJC30, DNAJC8, DNASE2, DNM1L, DNMT3A, DNTTIP1, DNTTIP2, DOHH, DOK3, DOLPP1, DOP1A, DPH1, DPH2, DPH6, DPH7, DPP3, DPY19L1, DRG1, DRG2, DSCC1, DSN1, DSTYK, DTD1, DUS2,
DUS4L, DUSP10, DUSP11, DUSP12, DUT, DYNC1H1, DYNC2LI1, DYNLL1, DYNLT2, DZANK1, EARS2, ECE2, ECHDC2, EDC3, EDEM2, EEF1G, EEF2, EEFSEC, EFCAB11, EFCAB6, EFCAB7, EFHC1, EFL1, EFNB1, EHD1,
EID1, EIF1AD, EIF2A, EIF2B4, EIF2D, EIF2S2, EIF3D, EIF3I, EIF4B, EIF4EBP3, EIF4G2, EIF6, ELAC2, ELL2, ELP3, ELP4, EMC4, EMC9, EMG1, ENC1, ENTPD3-AS1, ENY2, EPHB1, EPS8, ERBB2,
ERCC1, ERCC3, ERCC5, ERCC6, ERCC8, ERGIC1, ERGIC2, ERI1, ERICH6, ERLIN1, ERLIN2, ERV3-1, ESR1, ESYT2, ETFA, ETFDH, EXD2, EXOC1, EXOC2, EXOC6B, EXOSC1, EXOSC3, EXOSC6, EZH2, F5,
FAHD2A, FAM86C2P, FAM8A1, FANCB, FANCD2, FANCI, FASTK, FASTKD5, FBXL9P, FBXO22, FBXO24, FBXO28, FBXO34, FBXO7, FBXW11, FBXW9, FCF1, FCSK, FDX2, FECH, FEM1C, FERMT3, FGD2, FHAD1, FIBP,
FIG4, FIGNL1, FILIP1, FITM2, FKBP15, FKBP7, FLRT3, FLVCR1-DT, FOS, FOXJ1, FOXO3, FPGT, FPGT-TNNI3K, FRS2, FSCN1, FTH1, FTL, FTO, FTSJ1, FUCA1, FUT4, FXR1, FYCO1, FYN, FZD3,
GADD45A, GADD45B, GAK, GALE, GALK2, GALNS, GALT, GANAB, GAR1, GATAD1, GBA1, GBF1, GCC1, GCC2, GCHFR, GCLC, GDI2, GEMIN4, GEMIN5, GEMIN8, GEMIN8P4, GFM2, GFPT1, GGCT, GHDC,
GHITM, GHRL, GINS2, GINS4, GIPR, GK5, GLA, GLOD4, GLRX3, GLT8D1, GLTP, GLYR1, GM2A, GMDS, GMFG, GNAI3, GNB1L, GOLGA4, GOLGB1, GOPC, GORAB, GOT1, GOT2, GPALPP1, GPAM,
GPAT4, GPATCH11, GPATCH8, GPD1L, GPHRA, GPHRB, GPR108, GPR65, GPSM2, GPX4, GRPEL2, GRWD1, GSPT2, GSTT1, GSTZ1, GTF2B, GTF2F1, GTPBP10, GTPBP4, GTSE1, GUCY1B1, GUK1, GUSB, GUSBP1, H2AJ,
H2AX, H2AZ2, H2BC14, H3C12, H4C3, HADH, HARBI1, HAT1, HAUS2, HAUS5, HDHD2, HELB, HELQ, HERPUD2, HEXIM2, HIF1A, HIF1AN, HIGD1A, HINT1, HIPK1, HLA-H, HLA-L, HMGB1, HMGCL, HMSD,
HNRNPA1L2, HNRNPA2B1, HNRNPAB, HNRNPH3, HNRNPM, HOTAIRM1, HP1BP3, HPD, HS1BP3, HSD17B10, HSD17B12, HSDL1, HSF2BP, HSPA2, HSPA9, HSPB1, HTT-AS, HUS1, HYAL3, HYCC1, IARS1, IBA57, ICAM1, ICAM3, ICMT,
ID1, IDH3B, IDH3G, IDS, IER3IP1, IFFO1, IFNGR1, IFRD2, IFT122, IFT22, IFT52, IL13RA2, IL1RAP, IL2RG, IL32, IL7, IMPA1, INCENP, INPP5J, INSIG1, INTS11, INTS12, INTS5, INVS, IPO4,
IPO8, IPO9, IRAK3, IRAK4, IRF2, IRF7, ITFG2, ITGB1BP1, ITPR1, JADE1, JADE2, JAML, JMJD8, JMY, JPT1, JPX, JRK, JUNB, JUND, KANSL3, KAT2A, KBTBD4, KBTBD6, KBTBD7, KCND2,
KCNJ2-AS1, KCNN3, KCTD21, KCTD5, KDM3A, KIAA1143, KIAA1328, KIAA1586, KIDINS220, KIF15, KIF23, KIF2C, KIF5B, KIF6, KLF5, KLHDC2, KLHDC9, KLHL12, KLHL17, KLHL23, KLHL28, KMT2E-AS1, KPNA2, KPNA6, KRABD5,
KRI1, KRR1, KTI12, KXD1, KYAT3, L2HGDH, L3MBTL2, LACTB2, LAGE3, LAMP2, LAMTOR2, LAP3, LARS1, LATS2, LBH, LCA5, LCLAT1, LCMT1, LDAF1, LEO1, LETM1, LETM2, LETMD1, LIAS, LIG4,
LIN37, LMAN2, LMCD1, LNPK, LOH12CR2, LPCAT3, LRCH3, LRGUK, LRRC14, LRRC23, LRRC40, LRRC57, LRRC70, LRRCC1, LRRIQ1, LRRIQ3, LRRK2, LRRTM4, LRWD1, LSM3, LSM7, LSP1, LTN1, LTO1, LTV1,
LUZP1, LY86, LYAR, LYPLA2, LYSMD1, MAD2L1, MADD, MAFF, MAGOHB, MAGT1, MAK, MAN1A1, MAN1A2, MAP1LC3B, MAP2K3, MAP4K5, MAPK14, MAPKBP1, MARCHF5, MARCHF7, MARCHF8, MARS1, MASTL, MAVS, MB21D2,
MBD2, MBIP, MBTPS2, MCAT, MCM2, MCM5, MCPH1, MCRIP2, MDH2, MDM4, MDN1, MEAK7, MED16, MED18, MED21, MED23, MED30, MED31, MED4, MED6, MED7, MED9, METAP1D, METTL16, METTL17,
METTL27, METTL2B, MFN1, MFNG, MFSD1, MFSD2A, MIB2, MIDN, MIEN1, MIER1, MIER3, MINDY1, MINDY4, MIPEP, MIR3615, MIR3714, MIR3928, MIR4453, MIR4470, MIR4645, MIR4707, MIRLET7I, MKRN1, MLF1, MLF2,
MLH3, MMAB, MMACHC, MMS22L, MMUT, MNAT1, MOAP1, MOCS2, MOGS, MOK, MON1B, MPI, MPZL3, MRE11, MRFAP1L1, MRPL12, MRPL17, MRPL2, MRPL20, MRPL24, MRPL33, MRPL34, MRPL38, MRPL40, MRPL47,
MRPL50, MRPL55, MRPS10, MRPS12, MRPS15, MRPS17, MRPS2, MRPS22, MRPS24, MRPS25, MRPS26, MRPS30, MRPS31, MRPS9, MRTO4, MTCH2, MTERF1, MTERF4, MTF1, MTFR1L, MTIF2, MTMR9, MTRR, MUS81, MXI1,
MYB, MYL12A, MYLK-AS1, MYSM1, MZB1, N4BP2, N4BP2L1, N4BP2L2, NAA16, NAA20, NAA38, NAA80, NADK2, NAF1, NAGA, NAP1L5, NAPA, NARS2, NBPF10, NCAPH2, NCK1, NCKAP1L, NCOA3, NCOR1, NCSTN,
NDST2, NDUFA10, NDUFA12, NDUFA3, NDUFA6, NDUFA8, NDUFAF2, NDUFB10, NDUFB6, NDUFB7, NDUFS3, NDUFV1, NDUFV2, NEIL2, NEK2, NEK9, NET1, NEU3, NEURL3, NFAT5, NFE2L2, NFX1, NGLY1, NHERF1, NHP2,
NIPSNAP3B, NKAPP1, NKIRAS1, NKIRAS2, NLE1, NLRP1, NMD3, NME7, NMT1, NOA1, NOAZFP, NOC4L, NOL11, NOL8, NOL9, NOM1, NOP10, NOP2, NOP53, NOP56, NOP58, NPHP4, NPLOC4, NR3C1, NRBF2,
NRDC, NRF1, NRG2, NSL1, NSMCE1, NSMCE2, NSUN5, NT5DC1, NUBPL, NUDT16L1, NUDT17, NUDT2, NUDT6, NUFIP1, NUP43, NUP58, NUP85, NUP98, NUSAP1, NXF1, OAS2, OAT, OBI1, OCIAD1, ODF2,
ODF2L, OFD1, OGA, OGDHL, OGG1, OIP5-AS1, OLA1, OPA1, ORC5, ORMDL2, OS9, OST4, OTUD6B, OVCA2, OXNAD1, OXSM, OXTR, PA2G4, PABIR3, PAF1, PAFAH2, PAIP2, PALB2, PALS1, PAPOLG,
PAPSS1, PARP1, PARP11, PBXIP1, PCCA, PCDH9, PCDHGC3, PCGF5, PCMT1, PDCD11, PDCD6IP, PDE8A, PDHA1, PDIA3, PDIA4, PDK3, PDRG1, PEBP1, PEDS1, PEDS1-UBE2V1, PEMT, PES1, PEX13, PEX19, PEX3,
PEX6, PFDN5, PGBD4, PGK1, PGK2, PGRMC2, PHAX, PHB2, PHF13, PHKG2, PHYH, PI4KB, PIBF1, PIGC, PIGF, PIGH, PIGL, PIGM, PIGT, PIH1D1, PIH1D2, PIK3IP1, PIK3R2, PIK3R3, PIK3R4,
PIK3R6, PILRB, PIM2, PJA2, PKD2L2, PKM, PKN3, PLA2G6, PLAC8, PLCXD1, PLEKHA1, PLEKHF2, PLEKHM3, PLIN3, PLK1, PLK2, PLK4, PLPBP, PMAIP1, PMFBP1, PML, PMPCA, PMPCB, PNKP, PNMA1,
PNP, PNPO, PNPT1, PNRC1, POC1A, POC1B, POC1B-GALNT4, POC5, POFUT3, POGLUT2, POLB, POLK, POLL, POLM, POLR1C, POLR1F, POLR2B, POLR3D, POLR3K, POMT2, POR, POT1, PPDPF, PPFIBP1, PPID,
PPIE, PPIL1, PPIL4, PPP1R12B, PPP1R15A, PPP1R15B, PPP1R3B, PPP1R7, PPP2CA, PPP2R2A, PPP6C, PQBP1, PRADC1, PRCP, PRDM1, PRDX2, PRELID3A, PRICKLE2, PRKAG1, PRKCE, PRKCSH, PRKRIP1, PRORSD1P, PRPF18, PRPF4,
PRPF6, PRPS1, PRPSAP1, PRR14, PRR14L, PRXL2A, PSMA3, PSMA3-AS1, PSMA4, PSMB5, PSMC1, PSMC3IP, PSMD12, PSMD4, PSMD6, PTCD2, PTK2B, PTPN18, PTPN23, PTTG1, PURG, PXMP4, PYCR2, PYCR3, QPCTL,
QPRT, RAB5A, RAB8A, RABGAP1L, RABGGTA, RABL3, RACGAP1, RAD1, RAD18, RAD54L, RAF1, RALA, RARS1, RASGRP1, RASSF7, RBBP7, RBFA, RBL1, RBM19, RBM23, RBM3, RBM34, RBM45, RBM48, RBM8A,
RBMXL1, RCE1, RCHY1, RCN1, RDH14, RECQL, RFC1, RFC3, RFC5, RFESD, RFK, RFX2, RFX5, RGS14, RGS5, RGS9, RHBDD2, RHEBL1, RHOV, RIC3, RIDA, RIF1, RIOK2, RIPK2, RNASEH2B,
RNASEK, RNASEL, RNF115, RNF123, RNF135, RNF146, RNF168, RNF185, RNF216, RNF216P1, RNF4, RNF8, RNFT2, RNGTT, RP2, RPF2, RPGR, RPL11, RPL13, RPL22L1, RPL24, RPL29, RPL36, RPL36A, RPL36A-HNRNPH2,
RPL37, RPL37A, RPL4, RPL5, RPLP0, RPN1, RPN2, RPP14, RPP30, RPP38, RPPH1, RPS16, RPS20, RPS24, RPS27, RPS28, RPS29, RPS6, RPS6KA1, RPS7, RPS8, RPS9, RPSA, RPTOR, RRAGB,
RRAGD, RRN3, RRP1, RRP12, RRP15, RRP1B, RRP8, RSL24D1, RSPH1, RSRC2, RTN3, RTN4, RTN4IP1, RTP4, RUBCN, RUNDC3B, RUSC1-AS1, RWDD2A, S100A6, SAC3D1, SAMD9, SAMM50, SAP30BP, SAP30L-AS1, SAR1B,
SAT1, SAT2, SCAF8, SCARNA2, SCLT1, SCLY, SCNM1, SCO1, SDHAF1, SDR39U1, SEC13, SEC16A, SEC23IP, SELENOF, SELENOK, SELENOT, SELENOW, SELPLG, SEM1, SEMA6A, SEPTIN2, SEPTIN6, SEPTIN7P2, SEPTIN7P9, SERGEF,
SERINC1, SERINC3, SERPINB8, SERTAD1, SF3A1, SF3A3, SF3B5, SFI1, SFXN1, SGO2, SH3BGR, SHCBP1, SIGMAR1, SIKE1, SIL1, SIN3A, SINHCAF, SKA3, SKIL, SKP2, SLC11A2, SLC16A1, SLC17A9, SLC25A13, SLC25A17,
SLC25A27, SLC25A3, SLC25A30, SLC25A32, SLC25A4, SLC25A51, SLC25A6, SLC27A2, SLC2A6, SLC30A5, SLC30A9, SLC35A2, SLC35D4, SLC37A4, SLC38A1, SLC38A7, SLC39A11, SLC46A3, SLC4A8, SLC5A6, SLC66A1, SLC66A2, SLC67A2, SLC8A3, SLC8B1,
SLC9C1, SLC9D1, SLCO5A1, SLFN11, SMAD5, SMAP1, SMARCAD1, SMIM11, SMTN, SMU1, SMYD4, SNAPC5, SNAPIN, SNHG11, SNHG6, SNORA8, SNORD50B, SNRK, SNRNP200, SNRPA, SNRPB, SNRPB2, SNRPD1, SNRPD3, SNRPE,
SNRPF, SNU13, SNX11, SNX13, SNX14, SOD1, SOX4, SOX9, SP3, SPA17, SPAG16, SPAG5, SPAG8, SPATA24, SPATA7, SPDL1, SPG21, SPHK2, SPI1, SPIN2B, SPNS3, SPPL2B, SPRYD4, SPRYD7, SPTLC2,
SRF, SRP19, SRRM3, SRSF11, SRSF3, SS18L2, SSBP2, SSNA1, SSR1, ST3GAL1, ST7-AS1, STAMBP, STARD3, STARD3NL, STAT2, STEAP1, STIL, STIMATE, STIMATE-MUSTN1, STK16, STK36, STX8, STYX, STYXL1, SUCLA2,
SUCLG2, SUGT1P3, SUMO2, SUN1, SUOX, SUPT16H, SUPT5H, SUV39H2, SWI5, SYF2, SYNJ1, SYS1-DBNDD2, SYTL1, SZT2, TAB1, TACO1, TADA1, TAF12, TAF13, TAF1B, TAF1C, TAF1D, TAF5, TAF9B, TAMM41,
TARDBP, TARS1, TATDN3, TBC1D10C, TBC1D13, TBC1D14, TBC1D15, TBC1D22B, TBC1D23, TBC1D31, TBC1D5, TBC1D7, TBCCD1, TCEA1, TCEAL8, TCHP, TCP11L2, TDP1, TECR, TEKT1, TENT5A, TFDP2, TFG, THAP1, THAP5,
THAP6, THAP9, THOC1, THSD1P1, THUMPD1, TIFA, TIGD7, TIMCC, TIMM10, TIMM10B, TIMM17A, TIMMDC1, TIPIN, TLE3, TLL2, TMBIM6, TMCC2, TMED10, TMED7, TMED7-TICAM2, TMEM102, TMEM106B, TMEM109, TMEM117, TMEM120A,
TMEM120B, TMEM126A, TMEM135, TMEM147, TMEM14B, TMEM161A, TMEM161B, TMEM167A, TMEM18, TMEM209, TMEM223, TMEM231, TMEM277P, TMEM33, TMEM39B, TMEM41A, TMEM41B, TMEM45A, TMEM62, TMEM67, TMEM8B, TMEM97, TMF1, TNFAIP1, TNFRSF10A,
TNFRSF11B, TNFRSF13B, TNKS2, TOMM20, TOMM22, TOMM5, TOMM7, TOR1AIP2, TOR3A, TOX4, TP53RK, TPD52L2, TPK1, TRA2B, TRAIP, TRAP1, TRAPPC11, TRAPPC2, TRAPPC4, TRIM23, TRIM61, TRIOBP, TRIP4, TRIP6, TRIT1,
TRMT10C, TRMT13, TRMT2A, TRMT6, TRNAU1AP, TRNT1, TROAP, TRUB1, TSC1, TSC2, TSEN15, TSEN2, TSG101, TSLIG3B, TSLIG3C, TSN, TSNAX, TSNAX-DISC1, TSNAXIP1, TSPAN12, TSPAN4, TSPYL5, TTC1, TTC14, TTC17,
TTC23L, TTC27, TTC29, TTF1, TUBA1A, TUBA1C, TUBE1, TULP3, TUT1, TVP23B, TWF1, TXNDC12, TXNDC9, TXNRD1, TYSND1, TYW1B, U2AF1L4, U2AF2, UBALD1, UBAP1, UBB, UBE2A, UBE2B, UBE2H, UBE2J1,
UBE2N, UBE2T, UBE2W, UBE3D, UBE4A, UBL3, UBL5, UBL7, UBLCP1, UBOX5, UBR2, UBXN2B, UBXN4, UCHL5, UCKL1, UFL1, UFSP2, UGGT1, UGGT2, UGP2, ULK3, UMPS, UNC50, UPP1, UPRT,
UQCRB, UQCRC1, UQCRFS1, UQCRQ, URGCP, UROD, USP2, USP38, UTP14A, UTP18, UTP20, VAPB, VMA12, VPS13A, VPS18, VPS28, VPS33B, VPS37A, VPS41, VPS4B, VPS72, VTI1B, VTRNA1-3, WAPL, WASHC2C,
WASHC3, WBP4, WDPCP, WDR19, WDR24, WDR25, WDR27, WDR3, WDR31, WDR35, WDR53, WDR55, WDR83OS, WFDC3, WRAP53, WRAP73, WSB1, XBP1, XPC, XPNPEP3, XRCC4, XRN2, YIPF3, YIPF5, YRDC,
YTHDC1, YTHDC2, YTHDF2, YWHAZ, YY1, ZBED3, ZBED8L, ZBTB17, ZBTB4, ZBTB40, ZBTB43, ZBTB48, ZBTB49, ZC3H10, ZC3H12A, ZC3H13, ZC3H18, ZCCHC8, ZCCHC9, ZDHHC17, ZDHHC4, ZDHHC9, ZEB1-AS1, ZER1, ZFAND2A,
ZFAND5, ZFAND6, ZFAT, ZFPL1, ZFYVE1, ZMYM1, ZMYM5, ZNF121, ZNF132, ZNF142, ZNF17, ZNF175, ZNF195, ZNF211, ZNF221, ZNF222, ZNF224, ZNF226, ZNF23, ZNF234, ZNF24, ZNF253, ZNF254, ZNF266, ZNF267,
ZNF271P, ZNF276, ZNF277, ZNF282, ZNF286A, ZNF304, ZNF317, ZNF324, ZNF331, ZNF335, ZNF35, ZNF394, ZNF397, ZNF429, ZNF43, ZNF430, ZNF431, ZNF438, ZNF44, ZNF451, ZNF470, ZNF48, ZNF484, ZNF490, ZNF491,
ZNF493, ZNF501, ZNF506, ZNF512, ZNF519, ZNF525, ZNF526, ZNF530, ZNF548, ZNF551, ZNF562, ZNF564, ZNF57, ZNF572, ZNF575, ZNF585B, ZNF586, ZNF587, ZNF593, ZNF594, ZNF599, ZNF600, ZNF611, ZNF620, ZNF621,
ZNF622, ZNF625, ZNF625-ZNF20, ZNF627, ZNF638, ZNF644, ZNF670, ZNF670-ZNF695, ZNF675, ZNF678, ZNF680, ZNF682, ZNF684, ZNF696, ZNF70, ZNF703, ZNF708, ZNF709, ZNF711, ZNF714, ZNF724, ZNF737, ZNF738, ZNF740, ZNF75A,
ZNF761, ZNF766, ZNF767P, ZNF774, ZNF785, ZNF786, ZNF788P, ZNF799, ZNF826P, ZNF837, ZNF846, ZNF878, ZNF890P, ZNF92, ZNG1C, ZNG1E, ZRANB2, ZSCAN2, ZSCAN21, ZSCAN32, ZSWIM1, ZSWIM3, ZSWIM7, ZUP1
